pyrimidine nucleotide-sugar transmembrane transporter activity
Caenorhabditis elegans, Gene Ontology annotations

Enables the transfer of a pyrimidine nucleotide-sugar from one side of a membrane to the other. Pyrimidine nucleotide-sugars are pyrimidine nucleotides in glycosidic linkage with a monosaccharide or monosaccharide derivative.

Identifier: GO:0015165
Parent terms: is a nucleotide-sugar transmembrane transporter activity
Child terms with annotated genes: CMP-N-acetylneuraminate transmembrane transporter activity (1); UDP-galactose transmembrane transporter activity (9); UDP-glucose transmembrane transporter activity (1); UDP-glucuronate transmembrane transporter activity (1); UDP-N-acetylglucosamine transmembrane transporter activity (5); UDP-N-acetylgalactosamine transmembrane transporter activity (2); UDP-xylose transmembrane transporter activity (2)
Aspect: molecular function
Evidence codes: IEA electronic annotation

Genes annotated directly: enables, IEA (8):
nstp-4 nstp-5 nstp-3 ugtp-1 nstp-7 srf-3 nstp-8 nstp-6

Further genes annotated to more specific terms (4):
hut-1, nstp-1, nstp-2, sqv-7
